chromosome, telomeric region (GO:0000781)
Saccharomyces cerevisiae, YeastEnrichr library GO Cellular Component 2018

Set type: genes annotated to a Gene Ontology cellular component

Genes (40):
ASF2 CDC13 CSM4 DNA2 ESC1 EST3 HEK2 HPR1 MCM5 MFT1 MGS1 MPH1 MPS3 MRE11 MTE1 NDJ1 ORC1 PSO2 RAD5 RAD50 RAP1 RFA1 RFA2 RFA3 RIF1
RIF2 SAS2 SAS4 SAS5 SGS1 SIR2 SIR3 SIR4 SRC1 SUB2 TBF1 TEL2 THO2 YKU70 YKU80
